Organism: Rattus norvegicus
Source: Rat Genome Database disease ontology annotations
Evidence codes: ISO sequence orthology

Genes annotated directly (1):
- Lmna (lamin A/C): ISO from ClinVar PMID:25741868

Further genes annotated to more specific terms (2):
- Mmp9 (matrix metallopeptidase 9)
- Zmpste24 (zinc metallopeptidase STE24)

Disease: mandibuloacral dysplasia
A bone development disease that is characterized by underdevelopment of the lower jaw and the collarbone, bone loss at the ends of the fingers and toes, skin degeneration, and partial lipodystrophy, a condition marked by selective loss of body fat from various areas of the body.
Identifier: DOID:0081127
Synonyms: GARD:11893; MIM:PS248370; ORDO:2457
Parent terms: is a bone development disease
Child terms with annotated genes: mandibuloacral dysplasia type A lipodystrophy (2); mandibuloacral dysplasia type B lipodystrophy (1)
